Profound Mental Retardation
Homo sapiens, Enrichr library DisGeNET

Set type: genes associated with a disease
Resource: https://www.disgenet.org

Genes (195):
ACBD6, ADAR, ADK, ADRA2B, AGTR2, AHI1, ALDH5A1, AP4E1, AP4M1, APC, ARL14EP, ARV1, ASCC3, ASCL1, ASXL1, ATIC, ATP6V0A2, ATP6V1A, ATP6V1E1, BBS7, BDNF, BUB1B, C12orf57, CA8, CACNA1G,
CALCA, CAPN10, CASP2, CCBE1, CCDC88A, CCNA2, CDKL5, CHL1, CIC, CLIC2, CNDP1, CNKSR1, COL18A1, COQ5, CRPPA, DCC, DEAF1, DISC1, DNMT3A, DOCK8, DPM3, DYNC1H1, EEF1B2, ELP2, ENTPD1,
ERCC6, ERLIN2, FASN, FGFR2, FGFR3, FH, FKRP, FKTN, FMR1, FOLR1, FOXG1, FRY, GAMT, GNAS, GON4L, GRIN2B, GUF1, H3-4, H4C2, H4C3, HDAC4, HEXA, HSPD1, HYCC1, IDS,
IER3IP1, IFIH1, INPP4A, INPP5E, KANSL1, KCNA2, KCNJ6, KDM5A, KDM5C, KDM6B, KIF7, KIFBP, L2HGDH, LAMA1, LARGE1, LARP7, LETM1, LINS1, MAN1B1, MCC, MECP2, MED13L, MEF2C, METTL23, MFSD2A,
MTR, NAA15, NAGLU, NDE1, NDST1, NF1, NRXN1, NSD1, NTF4, OCLN, OFD1, PARP1, PAX6, PDHX, PECR, PEX6, PHIP, PIGG, PIK3R2, PLEKHG2, PMM2, POLR3B, POMGNT1, POMT1, POMT2,
PRKCG, PRKRA, PRRT2, PTCHD1, PTEN, PUS3, RAB18, RAB39B, RAB40AL, RAB40C, RABL6, RAI1, RALGDS, RGS7, RNASEH2A, RNASEH2B, RNASEH2C, RNF113A, SAMHD1, SC5D, SCAPER, SCN1A, SCN8A, SEPSECS, SETBP1,
SHANK2, SHANK3, SHROOM4, SIN3A, SLC1A2, SLC2A1, SLC31A1, SLC39A8, SLC4A10, SLC9A6, SNX14, SPTAN1, SRD5A3, SRGAP3, STAG1, STRA6, SURF1, SYNGAP1, SYNJ1, TAF2, TH, TMCO1, TMEM135, TREX1, TRMT1,
TSEN2, TSEN34, TSEN54, TTI2, TUBA8, UBB, UBR7, UNC80, UROC1, VIP, VPS53, VRK1, WDR45B, WDR62, YY1, ZBTB40, ZCCHC8, ZMYM2, ZNF526, ZNHIT3
